Desulfitobacterium hafniense: curated Gene Ontology annotations
Source: UniProt-GOA
Evidence codes: EXP inferred from experiment; IDA direct assay; IPI physical interaction; ISS sequence or structural similarity

Gram-positive-bacterium-type cell wall (cellular component, GO:0009275)
- Q8GFE2 (Chlorophenol reductase): located in, IDA PMID:12697029

extracellular region (cellular component, GO:0005576)
- Q8GFE2: located in, EXP PMID:12697029

plasma membrane (cellular component, GO:0005886)
- pceA (Tetrachloroethene reductive dehalogenase): located in, ISS; located in, EXP PMID:9575235
- Q8GFE2: located in, EXP PMID:12697029

identical protein binding (molecular function, GO:0042802)
- pylS (Aminoacyl-transfer RNA synthetases class-II family profile domain-containing protein): enables, IPI with UniProtKB:B0S4P3 PMID:19118381

ortho-trichlorophenol reductive dehalogenase activity (molecular function, GO:0050781)
- Q8GFE2: enables, IDA PMID:12697029

tetrachloroethene reductive dehalogenase activity (molecular function, GO:0050629)
- pceA: enables, ISS; enables, EXP PMID:9575235

trichloroethene reductive dehalogenase activity (molecular function, GO:0050697)
- pceA: enables, ISS; enables, EXP PMID:9575235

anaerobic phenol-containing compound catabolic process (biological process, GO:0046193)
- Q8GFE2: involved in, IDA PMID:12697029
